abnormal somatic hypermutation frequency
Mus musculus (genes given as human orthologs), Harmonizome dataset MPO Gene-Phenotype Associations

any anomaly in the high frequency of programmed mutation that occurs in the gene segments encoding the variable regions of antibodies during the differentiation of individual B lymphocytes into antibody producing plasma cells (Mammalian Phenotype Ontology, MP_0004815)

Link: http://www.informatics.jax.org/searches/Phat.cgi?id=MP:0004815
Set type: phenotype
Association: gene-phenotype associations from phenotyping studies of knockout mice
Measurement: association by various assays depending on phenotype

Genes (14):
AICDA, BACH2, BCL6, EXO1, FCAMR, HOXC4, MSH2, PCNA, PKN1, POLB, POLQ, REV1, REV3L, UNG
